Organism: Candida tropicalis MYA-3404
Source: Gene Ontology annotations
Aspect: molecular function
Evidence codes: IEA electronic annotation

Genes annotated directly (1):
- CRM1 (exportin): enables, IEA

GO term: nuclear export signal receptor activity
Combining with a nuclear export signal (NES) on a cargo to be transported, to mediate transport of a the cargo through the nuclear pore, from the nuclear lumen to the cytoplasm. The cargo can be either a RNA or a protein.
Identifier: GO:0005049
Synonyms: NES receptor
Parent terms: is a nucleocytoplasmic carrier activity
